DOCK6 (Homo sapiens): relations recorded in MSigDB transcription factor motif sets

DOCK6 has its expression controlled by MAZ; MYOD1; REPIN1; TCF12; ZIC3.